Gene group: ATP-grasp fold containing
Species: Homo sapiens
Database: HGNC gene groups
Description: The ATP-grasp fold is an atypical ATP-binding site comprised of two alpha and beta domains that 'grasp' a molecule of ATP between them. Members of the family typically have an overall structural design containing 3 common conserved focal domains. Most members catalyze the ATP-assisted reaction of a carboxylic acid with a nucleophile via the formation of an acylphosphate intermediate but there enzymes that catalyze only the phosphoryl transfer step and thus are kinases instead of ligases. Members of the ATP-grasp superfamily are found in several metabolic pathways including de novo purine biosynthesis, gluconeogenesis and fatty acid synthesis. References: PMID:9416615, PMID:21920581.
Identifier: HGNC group 3752

Members (13):
- GART (phosphoribosylglycinamide formyltransferase, phosphoribosylglycinamide synthetase, phosphoribosylaminoimidazole synthetase)
- RIMKLA (ribosomal modification protein rimK like family member A)
- ITPK1 (inositol-tetrakisphosphate 1-kinase)
- MCCC1 (methylcrotonyl-CoA carboxylase subunit 1)
- RIMKLB (ribosomal modification protein rimK like family member B)
- CARNS1 (carnosine synthase 1)
- PC (pyruvate carboxylase)
- PCCA (propionyl-CoA carboxylase subunit alpha)
- CAD (carbamoyl-phosphate synthetase 2, aspartate transcarbamylase, and dihydroorotase)
- SUCLA2 (succinate-CoA ligase ADP-forming subunit beta)
- ACACA (acetyl-CoA carboxylase alpha)
- ACACB (acetyl-CoA carboxylase beta)
- CPS1 (carbamoyl-phosphate synthase 1)
